Ambras type hypertrichosis universalis congenita
Rattus norvegicus, Rat Genome Database disease ontology annotations

A hypertrichosis characterized by autosomal dominant inheritance of the presence of vellus-type hair on the entire body, especially on the face, ears and shoulders, with the exception of palms, soles, and mucous membranes that has material basis in chromosomal abnormalities in the region 8q22.

Identifier: DOID:0111060
Synonyms: Ambras syndrome; HTC1
Parent terms: is a hypertrichosis
Evidence codes: ISO sequence orthology

Genes annotated directly (1):
- Abcc9 (ATP binding cassette subfamily C member 9): ISO from ClinVar PMID:22608503
